# regulation of reciprocal meiotic recombination

Organism: Nakaseomyces glabratus CBS 138
Source: Gene Ontology annotations
Aspect: biological process
Evidence codes: IEA electronic annotation

Any process that modulates the frequency, rate or extent of recombination during meiosis. Reciprocal meiotic recombination is the cell cycle process in which double strand breaks are formed and repaired through a double Holliday junction intermediate.

Genes annotated directly (3):
- ADA2 (chromatin-binding transcription regulator ADA2): acts upstream of or within, IEA
- HOG1 (mitogen-activated protein kinase HOG1): acts upstream of or within, IEA
- RAD50 (MRX complex DNA-binding subunit): acts upstream of or within, IEA

Further genes annotated to more specific terms (1):
CAGL0D02244g

Identifier: GO:0010520
Parent terms: is a regulation of DNA recombination; is a regulation of cell cycle process; is a regulation of reproductive process
Regulates: regulates reciprocal meiotic recombination
Child terms with annotated genes: positive regulation of reciprocal meiotic recombination (1)
